ITP metabolic process
Aspergillus nidulans FGSC A4, Gene Ontology annotations

The chemical reactions and pathways involving ITP, inosine triphosphate.

Identifier: GO:0046041
Synonyms: ITP metabolism
Parent terms: is a nucleoside triphosphate metabolic process; is a purine ribonucleotide metabolic process; is a purine ribonucleoside triphosphate metabolic process
Aspect: biological process
Evidence codes: IEA electronic annotation

Genes annotated directly (1):
- ANIA_00259 (adenylate kinase ADK2): involved in, IEA
